Compound: MERIOLIN 2
Species: Homo sapiens
Database: Probes & Drugs

Targets (8):
- CDK9 (cyclin dependent kinase 9): biochemical pActivity 5.58
- DYRK1A (dual specificity tyrosine phosphorylation regulated kinase 1A): biochemical pActivity 7.46
- CDK5R1 (cyclin dependent kinase 5 regulatory subunit 1): biochemical pActivity 7.3; cellular pActivity 7.3
- CCNT1 (cyclin T1): cellular pActivity 7.75
- CCNA2 (cyclin A2): biochemical pActivity 7.75
- CCNA1 (cyclin A1): cellular pActivity 7.75
- CDK5 (cyclin dependent kinase 5): biochemical pActivity 7.3; cellular pActivity 7.3
- CDK2 (cyclin dependent kinase 2): biochemical pActivity 7.75
